# immunodeficiency 90

Organism: Drosophila melanogaster
Source: Alliance of Genome Resources disease annotations
Evidence codes: IEA electronic annotation

A primary immunodeficiency disease that is characterized by infancy or early childhood with recurrent fevers and bacterial or viral infections associated with central nervous system symptoms, including irritability, drowsiness, variable seizures, and white matter abnormalities on brain imaging and that has material basis in homozygous or compound heterozygous mutation in the FADD gene on chromosome 11q13.

Associated genes (1):
- Fadd (Fas-associated death domain): implicated via orthology, IEA based on FADD (Hsa)

Identifier: DOID:0061060
Synonyms: FADD deficiency; FADD-RELATED CONDITION; FADD-RELATED IMMUNODEFICIENCY; IMD90; immunodeficiency 90 with encephalopathy, functional hyposplenia, and hepatic dysfunction; INFECTIONS, RECURRENT, ASSOCIATED WITH ENCEPHALOPATHY, HEPATIC DYSFUNCTION, AND CARDIOVASCULAR MALFORMATIONS
Parent terms: is a autosomal recessive disease; is a liver disease; is a primary immunodeficiency disease; is a Cardiovascular Abnormalities; is a brain disease
